Disease: Hydrops Fetalis
Species: Homo sapiens
Database: Rat Genome Database disease ontology annotations
Description: Abnormal accumulation of serous fluid in two or more fetal compartments, such as SKIN; PLEURA; PERICARDIUM; PLACENTA; PERITONEUM; AMNIOTIC FLUID. General fetal EDEMA may be of non-immunologic origin, or of immunologic origin as in the case of ERYTHROBLASTOSIS FETALIS.
Identifier: DOID:9008386
Synonyms: fetal edema; Fetal Hydrops; Idiopathic Hydrops Fetalis; NIHF
Parent terms: is a hemolytic disease of the fetus; is a alpha thalassemia; is a Edema
Child terms with annotated genes: central conducting lymphatic anomaly (2); dehydrated hereditary stomatocytosis 1 (1); Greenberg dysplasia (1); HYDROPS, LACTIC ACIDOSIS, AND SIDEROBLASTIC ANEMIA (1); Lymphatic Malformation 12 (1); Nuchal Bleb, Familial (17); Lymphatic Malformation 8 (1); Lymphatic Malformation 13 (1)
Evidence codes: EXP inferred from experiment; IAGP association of genotype and phenotype; IEP expression pattern

Genes annotated directly (49):
- THSD1 (thrombospondin type 1 domain containing 1): IAGP from ClinVar PMID:25741868
- RAPSN (receptor associated protein of the synapse): IAGP from ClinVar PMID:10449659
- ARID1A (AT-rich interaction domain 1A): IAGP from ClinVar PMID:25741868
- MYOM1 (myomesin 1): IAGP from ClinVar PMID:25741868; IAGP from ClinVar PMID:26036949
- PRKAR1A (protein kinase cAMP-dependent type I regulatory subunit alpha): IAGP from ClinVar PMID:21651393
- AARS2 (alanyl-tRNA synthetase 2, mitochondrial): IAGP from ClinVar PMID:21549344
- CHRNA1 (cholinergic receptor nicotinic alpha 1 subunit): IAGP from ClinVar PMID:25741868; IAGP from ClinVar PMID:26036949
- TK2 (thymidine kinase 2): IAGP from ClinVar PMID:19736010
- DNAH14 (dynein axonemal heavy chain 14): IAGP from ClinVar PMID:26036949
- ALB (albumin): disease progression, IEP PMID:17195148
- EHBP1L1 (EH domain binding protein 1 like 1): IAGP from ClinVar; IAGP from ClinVar PMID:25741868
- ROCK2 (Rho associated coiled-coil containing protein kinase 2): IAGP from ClinVar PMID:25741868
- GLDN (gliomedin): IAGP from ClinVar PMID:25741868
- CTSA (cathepsin A): IAGP from ClinVar PMID:26036949
- FLVCR1 (FLVCR choline and heme transporter 1): IAGP from ClinVar PMID:25741868
- EPHB4 (EPH receptor B4): IAGP from ClinVar PMID:25741868
- FLT4 (fms related receptor tyrosine kinase 4): IAGP from ClinVar PMID:12960217
- MYO18A (myosin XVIIIA): IAGP from ClinVar PMID:25741868
- NSD1 (nuclear receptor binding SET domain protein 1): IAGP from ClinVar PMID:25741868
- RYR1 (ryanodine receptor 1): IAGP from ClinVar PMID:17033962; IAGP from ClinVar PMID:25741868
- MYRF (myelin regulatory factor): IAGP from ClinVar PMID:25741868
- PTPN11 (protein tyrosine phosphatase non-receptor type 11): IAGP from ClinVar PMID:11992261; IAGP from ClinVar PMID:16518851
- FZD6 (frizzled class receptor 6): IAGP from ClinVar PMID:25741868
- SLC17A5 (solute carrier family 17 member 5): IAGP from ClinVar PMID:25741868
- SLC12A1 (solute carrier family 12 member 1): IAGP from ClinVar PMID:25741868
- FOXC2 (forkhead box C2): IAGP from ClinVar PMID:25741868
- CCBE1 (collagen and calcium binding EGF domains 1): EXP from CTD PMID:19911200
- GUSB (glucuronidase beta): IAGP from ClinVar PMID:1779626; IAGP from ClinVar PMID:25741868; IAGP from ClinVar PMID:26036949
- HBB (hemoglobin subunit beta): IAGP from ClinVar PMID:1353069
- NEB (nebulin): IAGP from ClinVar PMID:25741868
- ADAMTS3 (ADAM metallopeptidase with thrombospondin type 1 motif 3): IAGP from ClinVar PMID:30450763
- RIT1 (Ras like without CAAX 1): IAGP from ClinVar PMID:23791108; IAGP from ClinVar PMID:25049390; IAGP from ClinVar PMID:25741868
- NOTCH2 (notch receptor 2): IAGP from ClinVar PMID:25741868
- CDAN1 (codanin 1): IAGP from ClinVar PMID:25741868
- HBA2 (hemoglobin subunit alpha 2): IAGP from ClinVar PMID:20412082
- SLC26A3 (solute carrier family 26 member 3): IAGP from ClinVar PMID:21394828
- SHOC2 (SHOC2 leucine rich repeat scaffold protein): IAGP from ClinVar PMID:22670144
- SFTPA1 (surfactant protein A1): IEP PMID:7590701
- LZTR1 (leucine zipper like post translational regulator 1): IAGP from ClinVar PMID:25741868
- UBN1 (ubinuclein 1): IAGP from ClinVar PMID:26036949
- GBA1 (glucosylceramidase beta 1): IAGP from ClinVar PMID:1487244
- CLN5 (CLN5 lysosomal BMP synthase): IAGP from ClinVar PMID:18414213
- RYR3 (ryanodine receptor 3): IAGP from ClinVar PMID:25741868
- FOXP3 (forkhead box P3): IAGP from ClinVar PMID:28492532
- DHCR24 (24-dehydrocholesterol reductase): IAGP from ClinVar PMID:25741868
- GALNT14 (polypeptide N-acetylgalactosaminyltransferase 14): IAGP from ClinVar PMID:25741868
- ACTA1 (actin alpha 1, skeletal muscle): IAGP from ClinVar PMID:25741868
- PIEZO1 (piezo type mechanosensitive ion channel component 1 (Er blood group)): IAGP from ClinVar; IAGP from ClinVar PMID:25741868
- WDR44 (WD repeat domain 44): IAGP from ClinVar PMID:25741868

Genes annotated directly: IAGP from ClinVar (12):
- SERPINA11 (serpin family A member 11)
- ARSL (arylsulfatase L)
- MOCS3 (molybdenum cofactor synthesis 3)
- VPS13D (vacuolar protein sorting 13 homolog D)
- SVOPL (SVOP like)
- FEN1 (flap structure-specific endonuclease 1)
- MYBPHL (myosin binding protein H like)
- NEU1 (neuraminidase 1)
- KIF19 (kinesin family member 19)
- SMARCB1 (SWI/SNF related BAF chromatin remodeling complex subunit B1)
- ARID1B (AT-rich interaction domain 1B)
- PRPF19 (pre-mRNA processing factor 19)

Further genes annotated to more specific terms (16):
- SUFU (SUFU negative regulator of hedgehog signaling)
- CBL (Cbl proto-oncogene)
- CFTR (CF transmembrane conductance regulator)
- SEC23B (SEC23 homolog B, COPII component)
- LBR (lamin B receptor)
- CDC42 (cell division cycle 42)
- LARS2 (leucyl-tRNA synthetase 2, mitochondrial)
- SOS1 (SOS Ras/Rac guanine nucleotide exchange factor 1)
- ASCC1 (activating signal cointegrator 1 complex subunit 1)
- PAFAH1B1 (platelet activating factor acetylhydrolase 1b regulatory subunit 1)
- NKX2-5 (NK2 homeobox 5)
- COL1A1 (collagen type I alpha 1 chain)
- CALCRL (calcitonin receptor like receptor)
- MDFIC (MyoD family inhibitor domain containing)
- MGAT2 (alpha-1,6-mannosyl-glycoprotein 2-beta-N-acetylglucosaminyltransferase)
- TRIO (trio Rho guanine nucleotide exchange factor)
